Organism: Homo sapiens
Source: Harmonizome dataset JASPAR Predicted Human Transcription Factor Targets 2025
Set type: transcription factor
Association: target gene-transcription factor associations predicted using known transcription factor binding site motifs
Measurement: association by computational motif search

Genes (418):
API5 SLC39A13-AS1 ZNF317 H4C15 CRLF2 CST8 PPP4R4 OR4S1 CEP97 ITGA10 JCAD KLHL15 SMUG1 OPN1MW3 CLDN10 SPDYE8 OR52I1 DMAC1 PRR20E VN1R5 FAM47B ZFP42 BUB1B-PAK6 ZBTB38 PRRG4
AGTR1 OR5AR1 KNL1 UBAP1L EFCAB13 GUCA1ANB-GUCA1A IFNAR1 MMP27 DDI2 KRTAP22-2 OR11H12 OR11H1 POLR2D OTOGL LEKR1 GABRA1 NUBP2 SLC25A46 OR1Q1 CYLC1 PHC1 ZACN KRTAP19-8 DLC1 WNK1
ACSL3 RIGI SNX24 RMND1 IPO11 SLC5A12 OR5D14 RAMACL PCDHA8 OR2M3 ALDH8A1 ICOS OR51L1 HSFX3 TMPRSS15 ZNF234 OR4C16 MMRN1 F13B IL20RB GRIK5 CXCL10 OR4K17 OR5B17 FPGT-TNNI3K
IDO2 NYAP2 OR2T10 CEP55 MIER3 PCDHA3 RSL24D1 LCE7A REG1A LURAP1L LMO7 FABP9 TMPRSS11D RHAG SLC45A2 OR4N4 OR4N4C ZEB1 PCED1B OR4K14 CTAGE8 WFDC11 RNF2 H3C7 OR5H6
SPDYA OTP TMPRSS11A RUNX2 IGSF6 OR8H1 OR2AK2 SMG8 MFAP1 WDR76 SLF1 FCRLB DCAF8L2 DYNLRB2 KLHDC1 FABP5 OR6Y1 SOFU1 RORA OR2L3 CCNT2 SAMD9 OR5D18 LYZL4 SLC18A1
SAMD9L PBOV1 LIPI FMC1-LUC7L2 TFEC ANAPC5 H2BC4 ODAM TSBP1 LRRK2 SLC2A2 CHGA PLEKHA5 SMR3B OR56B1 BNIP3L FBN2 SCHIP1 DNAJC5B HRNR ZNF213 DDX59-AS1 PKD2L2 XCL2 MAGEB10
OR8K3 SFI1 CASP2 GJE1 PAFAH1B1 PCDHGB6 TRIML2 ZPLD1 SNRNP35 PRL TMOD1 SLC5A7 NEO1 SSU72L6 ZBTB10 SREBF2 NECAP1 NEBL SLU7 TRIM6-TRIM34 LIPM AP1AR KRT222 TCEA1 EYA4
SUMO4 ZNF583 ERICH2 TOX4 OR51Q1 SCG5 SELENOI OR11H4 MGAT4A IFT52 KRTAP19-2 ABCG1 UNC5D ACSM1 ANKRD55 OR1S1 DNAJC21 PDE6H OR8U1 IFNA21 GALNT15 TAS2R3 DGUOK SCN3A PFDN4
OR4C5 P2RY12 KRTAP19-7 ROS1 KLHL41 CTCFL OR8H2 LMNB1 RCAN2 CCDC18 RPA4 CPNE8 TMEM141 ZSCAN30 GMNN OR1L8 GATAD1 IGFL4 OR7A17 THBS2 CALCRL USP20 SPTA1 OOSP4B DEFB119
BCL6 POLR3E SLC35D2 DUSP5 MREG TCP11 MECR KLHL8 SLC38A11 KRTAP19-4 STPG2 ANAPC16 APBB1IP RBAK-RBAKDN SACM1L OR4C15 GSTA5 GFRA1 ELMO2 PRR23D2 FGF14 PVRIG CPNE2 OR2K2 SPATA18
PCDHA4 NSRP1 OR2G6 SH3YL1 CEP41 MIPEP PHEX OR5M9 DCPH1 TIGAR DNAJB6 HSD17B2 NSUN4 ATXN7L3B LAMA4 TRIM55 SEC11C PLAAT1 SSU72L3 STRIT1 OSTN LRIF1 FBF1 TLR10 ZNF22
INPP1 PTRH2 CHMP7 RPL30 IL17F SCAND1 ZNF554 EIF4EBP2 DNAJB14 KDM4F OR4P4 ADGRL2 OR2A5 OS9 CLEC12A ZNF175 MAP3K4 HECTD2 RPRD2 SPON1 FGF7 N4BP1 CYB5R4 MRPL40 RAB40AL
AFF1 FGF13 IL4 CDH11 RAB27B MOGAT1 SPDYE17 SPDYE11 FOXP3 MMP12 IL6 RIMBP2 MEIS1 ERI1 CD200R1 LRRC61 ZNF222 LAMC2 MBTPS2 TSR2 NOL6 PCDHB5 TPH2 IVD F9
FAM114A1 SYNPR KLF7 TFAP2D TSFM FCGR3B PIMREG CDKAL1 FGB GNAT3 BRPF3 ZNF229 OR14C36 SLC7A8 OR5H14 MRLN USP50 PIAS1 ZNF701 INTS2 CD86 RAB6C UVRAG ZNF227 CUBN
PKN2 NXPE4 OR4A15 RAP1B CAPN13 CLEC7A NT5DC1 HTATIP2 CALHM4 ST18 FOXG1 OR4K5 DEFB112 PCDHB16 TMPRSS11E OMD FLACC1 OR4C45 KRTAP6-3 ST6GALNAC5 FBXO28 KRT12 OR2M4 SLC14A2 SLC22A14
AKR1E2 METTL15 KIF18A RAB33B MMP13 BRDT ZNF585A SELE INSL4 OR4C13 CWF19L2 OR5K3 OR52P1 TDO2 ALPK2 CSTL1 KCTD16 ZPBP PRNP TOR1AIP1 OR8H3 SENP2 ATG10 MPP4 RPS3
KERA RGS9BP MYRFL CLDN23 EIF2S3 COPS2 RPP30 RABL6 THOP1 PMCH PNKD OR10H2 ATF6 ELOVL6 OLR1 ARHGEF9 OR51F2 SUCNR1

Set: CUX1
cut-like homeobox 1. The protein encoded by this gene is a member of the homeodomain family of DNA binding proteins. It may regulate gene expression, morphogenesis, and differentiation and it may also play a role in the cell cycle progession. Several alternatively spliced transcript variants encoding different isoforms have been identified.[provided by RefSeq, Feb 2011] (NCBI Entrez Gene Database, 1523)
Link: https://ncbi.nlm.nih.gov/gene/1523
